ER lumen protein retrieval receptor activity
Candida dubliniensis CD36, Gene Ontology annotations

Binding to an endoplasmic reticulum (ER) retention sequence, a short stretch of amino acids found in a protein that acts as a signal to retain the protein within the ER.

Identifier: GO:0046923
Synonyms: endoplasmic reticulum retention sequence binding
Parent terms: is a signal sequence receptor activity
Aspect: molecular function
Evidence codes: IEA electronic annotation

Genes annotated directly (1):
- CD36_42340 (uncharacterized protein): enables, IEA
